Organism: Homo sapiens
Source: UniBind robust binding sites (part 3 of 4)
Method: ChIP-seq peaks with a well-placed motif match, within 1000 bases of a transcription start site; from most of the collection's experiments

Genes with a site, most supported first, continued:
ARHGAP33, TEX14BP, PRODH2, NFKBID, SDHAF1, WDR62, THAP8, TBCB, POLR2I, ENSG00000279504, CAPNS1, ZNF146, ZNF565, ZFP14, ZFP82, ZNF566, ZNF566-AS1, AC092295.1, ZNF260, ZNF382, ZNF461, ZNF567, ENSG00000225975, ZNF420, AC010632.1,
ZNF383, ZNF875, ZNF527, ZNF570, ZNF569, ZFP30, ZNF781, ZNF607, ENSG00000267552, ZNF573, ENSG00000267422, SIPA1L3, WDR87, C19orf33, CATSPERG, PSMD8, TSLIG3C, MAP4K1, EIF3K, ACTN4, HNRNPL, SIRT2, NFKBIB, SARS2, MRPS12,
FBXO17, ENSG00000268510, GMFG, SAMD4B, AC011445.2, PAF1, MED29, PLEKHG2, RPS16, SUPT5H, TIMM50, EID2B, AC011500.3, EID2, FBL, PSMC4, ZNF780B, MAP3K10, CCNP, PLD3, C19orf47, SERTAD1, AC010271.2, SERTAD3, SERTAD3-AS1,
BLVRB, SPTBN4, LTBP4, ITPKC, COQ8B, SNRPA, ACTMAP, RAB4B, ENSG00000171570, EGLN2, AXL, HNRNPUL1, CCDC97, LOC105372401, EXOSC5, BCKDHA, DMAC2, RPS19, ARHGEF1, RABAC1, DEDD2, ZNF526, GSK3A, ENSG00000279539, ERF,
ENSG00000268643, CIC, PAFAH1B3, PRR19, MEGF8, CEACAM1, PHLDB3, SMG9, ZNF45, ZNF221, ZNF222, ENSG00000267022, ENSG00000267144, ZNF284, ZNF225-AS1, ZNF225, ZNF226, AC138470.2, ZNF112, ZNF180, CBLC, NECTIN2, APOC1, RELB, CLASRP,
ZNF296, GEMIN7, PPP1R37, ENSG00000267348, NKPD1, TRAPPC6A, BLOC1S3, ERCC2, PPP1R13L, POLR1G, FOSB, ERCC1, RTN2, PPM1N, VASP, OPA3, EML2, QPCTL, SNRPD2, FBXO46, ENSG00000267395, SIX5, MYPOP, CCDC61, PPP5C,
ENSG00000269151, CALM3, PPP5D1P, DACT3, DACT3-AS1, SLC1A5, AC008622.2, ARHGAP35, NPAS1, TMEM160, ZC3H4, SAE1, MIR3190, MIR3191, BBC3, LOC124904731, CCDC9, AC008532.1, DHX34, ENSG00000288827, KPTN, ENSG00000268061, NAPA, BICRA, AC010519.1,
BICRA-AS2, NOP53, SELENOW, SULT2A1, PLA2G4C, LIG1, ZSWIM9, ZNF114, ENSG00000268186, SYNGR4, TMEM143, GRWD1, CYTH2, LOC105372430, LMTK3, SULT2B1, SPHK2, RPL18, DBP, SEC1P, MAMSTR, LOC105372432, PLEKHA4, PPP1R15A, BAX,
GYS1, RUVBL2, SNRNP70, LIN7B, PPFIA3, C19orf73, HRC, AC011450.1, PIH1D1, FLT3LG, ENSG00000273189, RPL13A, SNORD33, SNORD32A, SNORD34, RPS11, COX6CP7, FCGRT, PRRG2, NOSIP, SCAF1, BCL2L12, IRF3, PRMT1, AP2A1,
LOC105372435, MED25, PTOV1, PTOV1-AS1, PNKP, AKT1S1, IL4I1, ATF5, NUP62, VRK3, ZNF473, KCNC3, POLD1, JOSD2, C19orf48P, CTU1, ETFB, AC008750.5, LIM2, ENSG00000268889, ZNF649, ZNF613, ZNF614, ZNF841, ZNF616,
ZNF836, ENSG00000267827, AC010320.1, PPP2R1A, ZNF766, ZNF480, AC010320.3, LOC137778871, ZNF28, ZNF468, ZNF888, ENSG00000269646, ZNF321P, ZNF415, ZNF845, ZNF765, ZNF761, TPM3P9, ZNF813, VN1R103P, ZNF331, MYADM, ENSG00000228323, NDUFA3, OSCAR,
PRPF31, TFPT, LENG1, TSEN34, RPS9, AC245052.1, LENG8, LENG8-AS1, LENG9, EPS8L1, ENSG00000267110, PTPRH, AC010327.5, AC010327.7, TMEM86B, HSPBP1, BRSK1, AC020922.4, TMEM190, AC020922.3, RPL28, UBE2S, ISOC2, ENSG00000279063, ZNF628,
ENSG00000269859, NAT14, ZNF579, ZNF865, ZNF784, ZNF581, CCDC106, U2AF2, EPN1, AC008735.2, ZNF787, ZNF444, ZSCAN5A, AC006116.9, ZNF542P, ZNF583, PEG3, ZNF264, ZNF460, ZNF460-AS1, ZNF304, AC005261.2, ZNF547, TRAPPC2B, ENSG00000268133,
ZNF548, ENSG00000269533, ZNF17, ZNF749, ZNF772, ENSG00000268163, ENSG00000268266, ZNF419, ENSG00000268107, ZNF550, TPRG1LP1, ZNF551, ENSG00000269026, ZNF776, ZNF552, ENSG00000268750, ZNF587B, ZNF587, ZNF256, LOC124904784, ZNF544, ENSG00000283515, ERVK3-1, ZSCAN22, LOC105372480,
ZNF497, ENSG00000252211, ENSG00000268230, ENSG00000269054, ZNF837, RPS5, MIR4754, ZNF584, ENSG00000232098, ZNF324B, ZNF324, SLC27A5, AC012313.9, ZBTB45, TRIM28, RN7SL525P, ENSG00000267858, MZF1, RPL23AP79, SH3YL1, ACP1, ENSG00000290112, ADI1, LOC124907725, RNASEH1,
RNASEH1-DT, ENSG00000286905, RPS7, LOC124907726, U91324.1, ENSG00000236008, LOC105373411, ID2-AS1, KIDINS220, AC093904.1, ITGB1BP1, CPSF3, ADAM17, ENSG00000271855, YWHAQ, KLF11, RRM2, ODC1, ENSG00000257135, NOL10, RN7SL832P, PDIA6, SLC66A3, ROCK2, ENSG00000230952,
E2F6, GREB1, NTSR2, LPIN1, DDX1, ENSG00000279663, VSNL1, RDH14, WDR35, WDR35-DT, LAPTM4A, ENSG00000223734, PUM2, HS1BP3, APOB, AC010872.2, AC012506.2, UBXN2A, SF3B6, FAM228B, TP53I3, ENSG00000286829, CENPO, PTRHD1, EFR3B,
ENSG00000289567, DTNB, RAB10, SELENOI, ADGRF3, CIMIP2C, SLC35F6, CENPA, AGBL5, KHK, PREB, SLC5A6, ATRAID, CAD, MPV17, GTF3C2, GTF3C2-AS2, EIF2B4, SNX17, ZNF513, PPM1G, NRBP1, IFT172, GCKR, ZNF512,
ENSG00000259080, SUPT7L, SLC4A1AP, LOC105374378, MRPL33, BABAM2, RBKS, FOSL2, FOSL2-AS1, AC104695.4, PPP1CB, LOC100505774, TRMT61B, WDR43, YPEL5, MEMO1, DPY30, ENSG00000288937, SLC30A6, SLC30A6-DT, YIPF4, BIRC6, TTC27, ENSG00000119812, CRIM1,
CRIM1-DT, STRN, HEATR5B, GPATCH11, EIF2AK2, SULT6B1, CEBPZOS, NDUFAF7, CEBPZ, PRKD3, PRKD3-DT, CDC42EP3, RMDN2, ATL2, LINC02613, ENSG00000271443, HNRNPLL, SRSF7, GEMIN6, DHX57, MORN2, SOS1, MAP4K3, MAP4K3-DT, THUMPD2,
ENSG00000227028, EML4, EML4-AS1, COX7A2L, MTA3, KCNG3, THADA, DYNC2LI1, LRPPRC, ENSG00000288707, PPM1B, ENSG00000273106, ENSG00000285542, PRKCE, EPAS1, CRIPT, PIGF, SOCS5, ENSG00000222005, TTC7A, MCFD2, EPCAM, ENSG00000234690, MSH2, KCNK12,
MSH6, FOXN2, LOC105374593, PPP1R21, ENSG00000272663, CHAC2, ERLEC1, ENSG00000115239, PSME4, ACYP2, SPTBN1, RTN4, CCDC88A, CFAP36, PPP4R3B-DT, PPP4R3B, PNPT1, PUS10, PEX13, ENSG00000212978, DEMA1, USP34, USP34-DT, LOC107985767, ENSG00000289855,
FAM161A, ENSG00000289247, CCT4, OTX1, MDH1, WDPCP, UGP2, ENSG00000289943, VPS54, PELI1, AC012368.1, AFTPH, ENSG00000260101, ENSG00000226756, SERTAD2, SLC1A4, CEP68, LINC02245, RAB1A, AC012370.1, LINC03050, MEIS1, ETAA1, LINC01829, C1D,
PNO1, DNAAF10, PPP3R1, AC017083.1, APLF, FBXO48, GFPT1, NFU1, ANXA4, GMCL1, PCBP1, PCBP1-AS1, C2orf42, TIA1, TIMCC, AC022201.2, TGFA, TEX261, LOC105374796, ENSG00000258881, NAGK, AC007881.3, MCEE, MPHOSPH10, ZNF638,
EXOC6B, EMX1, RAB11FIP5, AC010913.1, SMYD5, FBXO41, NAT8, DUSP11, DGUOK, MTHFD2, AC073263.2, DCTN1, INO80B, INO80B-WBP1, MOGS, AC005041.5, MRPL53, LBX2, LBX2-AS1, AC005041.3, PCGF1, DQX1, DOK1, LOC102724482, HK2,
HK2-DT, LINC01291, AC104135.1, LINC01293, EVA1A, GCFC2, AC005034.6, TMSB10, AC022210.2, KCMF1, ENSG00000290085, TGOLN2, ENSG00000290110, AC062037.3, MAT2A, TMEM150A, USP39, C2orf68, ST3GAL5, ENSG00000232504, AC012511.1, POLR1A, PTCD3, IMMT, AC009309.1,
KDM3A, CHMP3, RNF103, RMND5A, RNF103-CHMP3, CD8A, ENSG00000266931, ANAPC1P2, AC092651.3, RNU2-63P, LOC105374852, KRCC1, EIF2AK3, EIF2AK3-DT, RPIA, MRPS5, ZNF514, ZNF2, ENSG00000289685, ANKRD36C, STARD7, ENSG00000204685, TMEM127, CIAO1, AC021188.1,
ITPRIPL1, NCAPH, KANSL3, CNNM4, CNNM3, ENSG00000289135, ANKRD39, ANKRD36B, COX5B, ACTR1B, LOC124900516, ZAP70, TMEM131, MGAT4A, TSGA10, AC079447.1, C2orf15, LIPT1, ENSG00000273155, MITD1, MRPL30, TXNDC9, EIF5B, REV1, CHST10,
PDCL3, NPAS2, ENSG00000289077, RPL31, AC016738.1, TBC1D8, TBC1D8-AS1, CNOT11, RNF149, MIR5696, MAP4K4, IL1R1, IL18R1, SLC67A2, TMEM182, LINC01831, MRPS9, MRPS9-AS2, TGFBRAP1, NCK2, UXS1, SULT1C2, ENSG00000271284, LIMS1, GCC2-AS1,
RANBP2, CCDC138, MTLN, ACOXL-AS1, BCL2L11, AC017002.6, MERTK, TMEM87B, AC093675.1, ZC3H8, TTL, POLR1B, CHCHD5, SLC20A1, ENSG00000237753, CKAP2L, MIR1302-3, ENSG00000287165, WASH2P, RABL2A, RPL23AP7, SLC35F5, ACTR3, AC110769.2, DDX18,
INSIG2, STEAP3, DBI, C2orf76, SCTR-AS1, TMEM177, TMEM185B, CLASP1, NIFK-AS1, NIFK, TSN, ERCC3, AC068282.1, MAP3K2, MAP3K2-DT, AC068282.2, AC010976.1, IWS1, SFT2D3, WDR33, POLR2D, UGGT1, ENSG00000289982, SMPD4, MZT2B,
VMA22, IMP4, PTPN18, FAM168B, PLEKHB2, SMPD4BP, MZT2A, LINC03124, AC097532.2, AC097532.3, MGAT5, CCNT2, ENSG00000224043, UBXN4, MCM6, DARS1, DARS1-AS1, SPOPL, ENSG00000228043, KYNU, QTMAN, ENSG00000229143, ACVR2A, ORC4, MBD5,
EPC2, MMADHC, MMADHC-DT, NMI, RIF1, ARL5A, STAM2, AC079790.2, WDSUB1, BAZ2B-AS1, CD302, AC009961.4, LINC02478, PSMD14, PSMD14-DT, DPP4, ENSG00000230918, GCA, ENSG00000237844, GRB14, TTC21B, STK39, CERS6, LRP2, BBS5,
ENSG00000251569, FASTKD1, PPIG, ENSG00000213160, ENSG00000214369, METTL5, SP5, LINC01124, ERICH2, ENSG00000234350, TLK1, DCAF17, METTL8, DYNC1I2, SLC25A12, HAT1, METAP1D, DLX2, DLX2-DT, PDK1, MAP3K20, CDCA7, SP3, ENSG00000289296, OLA1,
CIRSR, SCRN3, ATP5MC3, LNPK, HNRNPA3, AC079305.3, MIR4444-1, NFE2L2, AC079305.1, AGPS, AGPS-DT, IFT70B, IFT70A, RBM45, OSBPL6, CHROMR, PRKRA, PJVK, FKBP7, SESTD1, UBE2E3, ENSG00000236153, ITPRID2, ENSG00000260742, DNAJC10,
NUP35, FSIP2, ENSG00000226747, ZC3H15, ITGAV, WDR75, ENSG00000288866, SLC40A1, ASNSD1, ASDURF, ENSG00000286165, PMS1, ORMDL1, HIBCH, INPP1, NEMP2, NEMP2-DT, NAB1, AC006460.2, GLS, AC005540.1, STAT1, NABP1, ENSG00000288900, CAVIN2,
ENSG00000233766, STK17B, CCDC150, ENSG00000282836, GTF3C3, PGAP1, SF3B1, HSPE1, HSPD1, HSPE1-MOB4, MARS2, SATB2, FTCDNL1, C2orf69, LOC101927687, SPATS2L, AOX1, ENSG00000237166, ENSG00000291279, BZW1, BZW1-AS1, BICD1P1, CLK1, NIF3L1, PPIL3,
CFLAR, CFLAR-AS1, CASP8, TMEM237, AC007279.2, FZD7, AC069148.1, SUMO1, NOP58, BMPR2, AC064836.3, FAM117B, ICA1L, CYP20A1, ENSG00000289294, ABI2, PPIAP68, INO80D, FASTKD2, MDH1B, KLF7, MIR7845, METTL21A, CCNYL1, FZD5,
AC083900.1, PLEKHM3, CRYGC, IDH1, PIKFYVE, CPS1, LANCL1, ENSG00000288732, SPAG16, ENSG00000196096, ATIC, PECR, TMEM169, MARCHF4, SMARCAL1, ENSG00000235042, ENSG00000233143, TNS1, ARPC2, AAMP, PNKD, USP37, CNOT9, BCS1L, ZNF142,
TTLL4, LOC124906119, MIR375, CFAP65-AS1, MIR3131, NHEJ1, ABCB6, ANKZF1, ATG9A, TUBA4A, TUBA4B, DNAJB2, MIR153-1, PTPRN, DNPEP, DNPEP-AS1, GMPPA, AC053503.5, CHPF, TMEM198, INHA, OBSL1, CT75, FARSB, MOGAT1,
ACSL3, AP1S3, WDFY1, ENSG00000286239, MRPL44, IRS1, AC010735.2, MFF, MFF-DT, TRIP12, FBXO36, SP140L, SP100, CAB39, ITM2C, C2orf72, AC009407.1, PSMD1, AC017104.3, NUCLEOLIN, LINC00471, PTMA, MIR1244-1, COPS7B, DIS3L2,
EIF4E2, TIGD1, MIR5001, EFHD1, ENSG00000237126, GIGYF2, NGEF, LOC101928881, DGKD, USP40, HJURP, AGAP1-IT1, COPS8, COPS8-DT, PRLH, RAB17, RAB17-DT, UBE2F, UBE2F-SCLY, SCLY, ESPNL, HES6, PER2, ENSG00000283635, ASB1,
AC016999.1, HDAC4, HDAC4-AS1, NDUFA10, COPS9, AC124861.1, ANKMY1, DUSP28, RNPEPL1, CAPN10, CAPN10-DT, GPR35, MAB21L4, SNED1, PPP1R7, PASK, FARP2, STK25, ENSG00000289555, ATG4B, THAP4, DTYMK, ING5, D2HGDH, AC114730.1,
ENSG00000289556, LINC03100, ENSG00000291147, AL034548.1, ZCCHC3, NRSN2-AS1, RBCK1, CSNK2A1, SRXN1, SCRT2, ENSG00000270299, FAM110A, PSMF1, AL110114.1, TMEM74B, ENSG00000274269, NSFL1C, PDYN-AS1, STK35, ENSG00000226644, ENSG00000286022, AL121899.4, SNRPB, ZNF343, ENSG00000256566,
NOP56, MIR1292, IDH3B, ENSG00000228293, PCED1A, VPS16, PTPRA, UBOX5, FASTKD5, LZTS3, ENSG00000289183, SLC4A11, AL109976.1, ATRN, ADISSP, CDC25B, CENPB, LINC01730, ENSG00000274949, AP5S1, MAVS, SMOX, ADRA1D, RPS4XP2, AL133396.2,
SLC23A2, TMEM230, PCNA, CDS2, GPCPD1, SHLD1, TRMT6, MCM8, ENSG00000286235, FERMT1, ENSG00000182621, ANKEF1, SNAP25, SNAP25-AS1, MKKS, BTBD3, ISM1, TASP1, ESF1, NDUFAF5, KIF16B, SNRPB2, AL034428.1, DSTN, SNX5,
MGME1, KAT14, PET117, ZNF133, SEC23B, DTD1, LINC00652, LCDR, NAA20, ENSG00000280229, XRN2, AL117332.1, ENSG00000233492, ENSG00000279164, NXT1, LINC01431, GZF1, NAPB, CST5, ACSS1, ENTPD6, ENSG00000279322, PYGB, NINL, NANP,
ZNF337-AS1, ZNF337, ENSG00000226465, ENSG00000175170, FRG1BP, MCTS2, ABALON, BCL2L1, TPX2, ENSG00000289492, TTLL9, POFUT1, PLAGL2, KIF3B, ENSG00000287850, ASXL1, NOL4L, COMMD7, ENSG00000285382, DNMT3B, RPL12P3, CDK5RAP1, ENSG00000288878, SNTA1, CBFA2T2,
NECAB3, AL121906.1, E2F1, ZNF341, LOC124904890, CHMP4B, ZNF341-AS1, RALY, RALY-AS1, EIF2S2, ITCH, ENSG00000289720, CDC42P1, DYNLRB1, PIGU, NCOA6, TRPC4AP, EDEM2, AL356652.1, ENSG00000235214, EIF6, UQCC1, GDF5, CEP250, ERGIC3,
CPNE1, RBM12, RBM39, ENSG00000289872, LOC124904972, PHF20, SCAND1, AL035420.1, NORAD, AAR2, DLGAP4, ENSG00000289373, DSN1, MTCL2, SAMHD1, RBL1, AL136172.1, MROH8, RPN2, MANBAL, AL034422.1, SRC, BLCAP, TTI1, RPRD1B,
SNHG17, RALGAPB, ACTR5, SACK1D, DHX35, ENSG00000261431, AL023803.3, TOP1, ZHX3, LPIN3, CHD6, SRSF6, ENSG00000288000, L3MBTL1, MYBL2, OSER1, OSER1-DT, FITM2, HNF4A, R3HDML-AS1, ENSG00000168746, TTPAL, PKIG, ADA, LINC01260,
TOMM34, STK4, STK4-DT, SDC4, SYS1, SYS1-DBNDD2, DBNDD2, DNTTIP1, WFDC3, UBE2C, CTSA, NEURL2, PCIF1, AL162458.1, NCOA5, SLC35H1, LOC124904917, ELMO2, TP53RK, ENSG00000271784, LOC100131496, AL031666.3, ENSG00000289895, RNU6-563P, NCOA3,
SULF2, LINC00494, ARFGEF2, CSE1L, CSE1L-DT, DDX27, ZNFX1, ZFAS1, SNORD12C, ENSG00000274760, ENSG00000277830, KCNB1, B4GALT5, RNF114, SNAI1, UBE2V1, PEDS1-UBE2V1, PEDS1, AL161937.1, LINC01275, CEBPB-AS1, PELATON, LINC01270, LINC01271, PTPN1,
ENSG00000231302, PARD6B, BCAS4, DPM1, MOCS3, NFATC2, ZNF217, ENSG00000287886, BCAS1, CYP24A1, PFDN4, AURKA, CSTF1, RTF2, AL109806.2, RAE1, RBM38, VAPB, GNAS, NELFCD, ENSG00000285091, ATP5F1E, ENSG00000289837, MIR3195, LOC105372705,
LSM14B, ENSG00000289236, MTG2, ENSG00000289537, HRH3, ADRM1, RPS21, RPS21-DT, CABLES2, SLCO4A1, AL357033.1, AL357033.3, TCFL5, DIDO1, GID8, YTHDF1, BIRC7, MIR3196, NKAIN4, ARFGAP1, AL121829.2, GMEB2, MHENCR, STMN3, TNFRSF6B,
ARFRP1, ZGPAT, ENSG00000273154, SLC2A4RG, TPD52L2, ENSG00000268858, ENSG00000290226, DNAJC5, UCKL1, ZNF512B, PRPF6, TCEA2, OPRL1, RGS19, PCMTD2, LOC102724023, HSPA13, NRIP1, USP25, CXADR, BTG3, C21orf91, MRPL39, ATP5PF, APP,
APP-DT, HEMK2, RWDD2B, USP16, AF129075.2, CCT8, ENSG00000156273, SOD1, ENSG00000234509, SCAF4, MIS18A, URB1, ENSG00000256073, PAXBP1, EPCIP-AS1, IFNAR2, IFNAR2-IL10RB, ENSG00000223799, IL10RB, IFNAR1, ENSG00000289238, TMEM50B, DNAJC28, GART, SON,
DONSON, RUNX1-AS1, ENSG00000159216, SETD4, ENSG00000236677, CBR1, ENSG00000289001, DOP1B, CBR3-AS1, MORC3, AP000692.2, CLDN14-AS1, ENSG00000289221, CLDN14, HLCS, HLCS-AS1, TTC3, PIGP, AP001432.1, VPS26C, AP001412.1, DYRK1A, AP001437.1, AP001437.2, ETS2,
PSMG1, BRWD1, ENSG00000255568, HMGN1, LCA5L, SH3BGR, MIR6508, MX1, ENSG00000227702, RIPK4, ENSG00000289513, C2CD2, ZBTB21, ZNF295-AS1, AP001625.2, WDR4, NDUFV3, MIR6070, HSF2BP, RRP1B, PDXK, CSTB, TMEM97P1, RRP1, ENSG00000288593,
TRAPPC10, PFKL, CFAP410, AP001062.2, LRRC3, LRRC3-DT, ENSG00000274225, ENSG00000236382, UBE2G2, ENSG00000236519, SUMO3, PTTG1IP, ENSG00000289009, SLX9, LINC01547, POFUT2, ENSG00000223768, ENSG00000288842, BX322557.1, COL18A1-AS2, SLC19A1, ENSG00000288885, FTCD, LSS, MCM3AP-AS1,
MCM3AP, YBEY, C21orf58, PCNT, PRMT2, BCL2L13, ATP6V1E1, LINC00528, MICAL3, PEX26, AC016027.1, ENSG00000288683, USP18, DGCR2, AC004471.1, ESS2, ENSG00000260924, ENSG00000289481, SLC25A1, CLTCL1, ENSG00000287146, HIRA, MRPL40, UFD1-AS1, C22orf39,
GNB1L, RTL10, ENSG00000289960, TXNRD2, COMT, ARVCF, TANGO2, DGCR8, MIR3618, MIR1306, TRMT2A, RANBP1, ZNF74, KLHL22, MED15, TMEM191A, SERPIND1, SNAP29, PI4KA, CRKL, LINC01637, LZTR1, AC002470.1, THAP7, THAP7-AS1,
ENSG00000284060, YDJC, ENSG00000284630, YPEL1, MAPK1, PPM1F, ENSG00000224086, ZNF280B, ZNF280A, GNAZ, ENSG00000234928, ENSG00000227755, GUSBP11, ENSG00000290440, CHCHD10, SLC2A11, AP000350.5, MIF, ENSG00000206090, CABIN1, ADORA2A, GUCD1, SNRPD3, GGT1, ENSG00000237601,
KIAA1671, KIAA1671-AS1, CRYBB2P1, GRK3, GRK3-AS1, HPS4, SRRD, TFIP11, TFIP11-DT, ENSG00000289489, TTC28, CCDC117, RHBDD3, EWSR1, THOC5, NIPSNAP1, ASCC2, LOC105372988, CASTOR1, SEC14L4, SEC14L6, GAL3ST1, PES1, TCN2, OSBP2,
MORC2, TUG1, RNF185, MIR3928, PIK3IP1, ENSG00000228839, PATZ1, ENSG00000213888, DRG1, EIF4ENIF1, AL096701.4, SFI1, PISD, YWHAH, RTCB, ISX, LINC01399, HMGXB4, TOM1, AL008635.1, Z82244.1, HMOX1, MCM5, Z95114.4, APOL2,
MYH9, MYH9-DT, TXN2, FOXRED2, EIF3D, MPST, TST, ENSG00000287236, CARD10, LGALS2, GGA1, PDXP-DT, PDXP, LGALS1, ENSG00000100101, NOL12, TRIOBP, GCAT, ANKRD54, MIR658, POLR2F, C22orf23, POLR2F-AS1, PLA2G6, MAFF,
TMEM184B, CSNK1E, TPTEP2-CSNK1E, ENSG00000291015, KDELR3, DDX17, JOSD1, SUN2, NPTXR, CBX6, APOBEC3C, ENSG00000284554, PDGFB, AL031590.1, LOC124905119, RPL3, SNORD43, MIEF1, ATF4, RPS19BP1, TNRC6B, ENSG00000261202, SGSM3, ST13, XPNPEP3,
RBX1, EP300, MIR1281, EP300-AS1, L3MBTL2, RANGAP1, ZC3H7B, TEF, ACO2, TOB2, ENSG00000289841, PHF5A, POLR3H, PMM1, DESI1, XRCC6, SNU13, C22orf46P, CCDC134, SREBF2, CENPM, NAGA, Z99716.2, SMDT1, CYP2D6,
TCF20, ENSG00000182057, SERHL2, RRP7BP, CYB5R3, ARFGAP3, PACSIN2, MCAT, TTLL12, PNPLA3, SAMM50, PRR5, PRR5-ARHGAP8, NUP50, NUP50-DT, AL008718.2, SIRAL2, SMC1B, RIBC2, FBLN1, TTC38, GTSE1, GTSE1-DT, TRMU, TBC1D22A,
TRCR1, BRD1, ZBED4, ALG12, CRELD2, PIM3, MOV10L1, SELENOO, TRABD-AS1, TUBGCP6, ENSG00000288871, HDAC10, MAPK12, DENND6B, PPP6R2, NCAPH2, LMF2, SCO2, TYMP, SYCE3, CHKB, CHKB-DT, RPL23AP82, RABL2B, TRNT1,
CRBN, SETMAR, ENSG00000144455, EGOT, BHLHE40, LMCD1, ENSG00000227110, SSUH2, ENSG00000291007, OXTR, SETD5, THUMPD3-AS1, MTMR14, OGG1, CAMK1, RPUSD3, CIDEC, JAGN1, CRELD1, PRRT3-AS1, BRK1, VHL, IRAK2, TATDN2, ENSG00000289763,
ENSG00000272410, SEC13, ATG7, VGLL4, TAMM41, TSEN2, NUP210, ENSG00000223398, LINC00620, XPC, LSM3, SLC6A6, CCDC174, NR2C2, FGD5-AS1, MRPS25, CAPN7, COL6A4P1, EAF1, METTL6, ANKRD28, AC090945.1, AC090953.2, TBC1D5, LOC105376975,
RAB5A, EFHB, SGO1, ENSG00000231304, NR1D2, NKIRAS1, THRB, ENSG00000228791, ENSG00000265028, ENSG00000272554, NGLY1, OXSM, NEK10, AC099535.2, SLC4A7, CMC1, AZI2, ZCWPW2, ENSG00000283563, TGFBR2, KLHL25P1, STT3B, ENSG00000288926, OSBPL10, ZNF860,
GPD1L, CMTM7, CMTM6, GLB1, TMPPE, FBXL2, LOC124909362, UBP1, CLASP2, PDCD6IP, PDCD6IP-DT, MLH1, EPM2AIP1, LRRFIP2, ENSG00000290046, GOLGA4, GOLGA4-AS1, ACAA1, OXSR1, XYLB, ACVR2B, ACVR2B-AS1, WDR48, SCN11A, CSRNP1,
AC092053.2, SLC25A38, AC104850.2, RPSA, EIF1B, ENTPD3-AS1, RPL14, CTNNB1, TRAK1, SEC22C, NKTR, CCDC13-AS1, ABHD5, TCAIM, AC104187.1, C3orf86P, ZNF445, KIAA1143, KIF15, TMEM42, MIR564, EXOSC7, ZDHHC3, LIMD1, SACM1L,
ENSG00000230530, LZTFL1, AC099782.2, LINC02009, ENSG00000288718, LRRC2, CCDC12, KIF9, KLHL18, SCAP, ELP6, SMARCC1, DHX30, MAP4, CDC25A, ZNF589, CCDC51, TMA7, SHISA5, PFKFB4, UCN2, UQCRC1, CELSR3, ENSG00000228350, NCKIPSD,
ARIH2, ARIH2OS, WDR6, DALRD3, NDUFAF3, IMPDH2, AC137630.3, CCDC71, KLHDC8B, USP4, GPX1, RHOA, TCTA, ENSG00000290318, BSN, BSN-DT, RNF123, MST1, GMPPB, IP6K1, TRAIP, RBM6, RBM5, SEMA3F, SEMA3F-AS1,
SLC38A3, GNAI2, MIR5787, SEMA3B, MIR6872, IFRD2, TUSC2, RASSF1, RASSF1-AS1, NPRL2, CYB561D2, ENSG00000272104, CISH, MAPKAPK3, MANF, ENSG00000288988, RBM15B, RAD54L2, TEX264, LOC124906237, PARP3, RRP9, ABHD14B, ABHD14A-ACY1, ABHD14A,
ACY1, RPL29, DUSP7, ALAS1, TWF2-DT, TWF2, GLYCTK, PHF7, BAP1, NISCH, STAB1, UQCC5, GNL3, PBRM1, SPCS1, GLT8D1, NEK4, TKT, DCP1A, TASOR, ARHGEF3, APPL1, HESX1, ENSG00000174840, AC092418.2,
ARF4, ENSG00000272146, DENND6A, DENND6A-DT, SLMAP, FLNB, AC137936.1, ABHD6, RPP14, HTD2, PXK, PDHB, ACOX2, PTPRG, ATXN7, SCAANT1, MAGI1, SLC25A26, LRIG1, SUCLG2, SUCLG2-DT, TAFA4, EOGT, ENSG00000244513, TMF1,
FRMD4B, FOXP1, LOC105377155, LINC00870, ENSG00000163602, SHQ1, PPP4R2, FAM86DP, LINC02018, GBE1, CHMP2B, MIR4795, CGGBP1, ZNF654, NSUN3, DHFR2, ARL6, CRYBG3, ENSG00000282527, RIOX2, CLDND1, CLDND1-AS1, CPOX, ST3GAL6, ENSG00000239445,
ENSG00000184220, FILIP1L, TBC1D23, AC129803.1, TOMM70, LNP1, TFG, TRMT10C, ZBTB11, ZBTB11-AS1, NXPE3, NFKBIZ, ALCAM, CBLB, ENSG00000288848, BBX, CIP2A, DZIP3, ABHD10, C3orf52, SLC35A5, ATG3, GTPBP8, AC074044.1, RMP64,
NEPRO-AS1, SPICE1, ENSG00000285943, USF3, ATP6V1A, NAA50, AC108693.2, ZBTB20, AC026341.1, ENSG00000288896, AC092468.1, TMEM39A, POGLUT1, TIMMDC1, ENSG00000272662, COX17, LRRC58, BTNL12P, NDUFB4, RABL3, GTF2E1, GOLGB1, ENSG00000288868, EAF2, IQCB1,
WDR5B, ENSG00000242531, WDR5B-DT, KPNA1, LOC107984000, PARP9, DTX3L, HSPBAP1, PDIA5, HACD2, ENSG00000239523, KALRN, UMPS, ENSG00000288713, ZNF148, ENSG00000289324, SNX4, OSBPL11, LOC105374312, ENSG00000284660, FAM86JP, LINC02614, AC092903.2, LOC105374088, AC063919.1,
ZXDC, TXNRD3, CHCHD6, MCM2, TPRA1, PODXL2, ENSG00000285600, ABTB1, SEC61A1, RUVBL1, EEFSEC, GATA2, RPN1, RAB7A, ENSG00000290241, ACAD9, ACAD9-DT, ISY1, ISY1-RAB43, ENSG00000288996, CNBP, LOC105374101, COPG1, ENSG00000206417, H1-10,
RPL32P3, EFCAB12, PLXND1, TMCC1, TMCC1-DT, FAM86HP, ENSG00000249846, ATP2C1, MRPL3, LOC105374114, CDV3, TOPBP1, ENSG00000291042, SRPRB, AC080128.2, RYK, ANAPC13, CEP63, ENSG00000288700, MSL2, PCCB, STAG1, STAG1-DT, SLC35G2, NCK1,
NCK1-DT, ARMC8, MRAS, ESYT3, CEP70, FAIM, SLC25A36, PXYLP1, ENSG00000249540, RASA2, TFDP2, GK5, XRN1, ATR, TRPC1, AC072028.1, PCOLCE2, PAQR9, U2SURP, U2SURP-AS1, DIPK2A, PLOD2, PLSCR1, GYG1, HLTF,
HLTF-AS1, HPS3, CP, EEF1A1P45, WWTR1, WWTR1-AS1, COMMD2, PFN2, SERP1, EIF2A, SELENOT, ERICH6, ERICH6-AS1, LOC101928105, SIAH2, ENSG00000289005, AADACP1, MBNL1, MBNL1-AS1, RAP2B, AC117394.2, ENSG00000289885, ARHGEF26, ARHGEF26-AS1, DHX36,
PLCH1, MISO1, SLC33A1, ENSG00000284952, LOC105374174, SSR3, TIPARP, LINC00886, LEKR1, LINC00881, ENSG00000289409, CCNL1, RNA5SP146, AC092944.1, GFM1, MFSD1, AC080013.5, IFT80, SMC4, KPNA4, KRT8P12, ZBBX, GOLIM4, MYNN, SEC62,
FHL1P1, GPR160, PHC3, PRKCI, RPL22L1, EIF5A2, AC061708.1, PLD1, TNFSF10, LINC02068, TBL1XR1, ZMAT3, PIK3CA, PIK3CA-DT, KCNMB3, ENSG00000240429, ZNF639, NDUFB5, MRPL47, ENSG00000288698, CCDC39-AS1, CCDC39, FXR1, DNAJC19, SOX2-OT,
ATP11B, ENSG00000240063, B3GNT5, KLHL24, YEATS2, PARL, RPSAP31, ENSG00000283765, EIF2B5, ENSG00000272721, DVL3, AP2M1, ABCF3, EIF4G1, FAM131A, POLR2H, THPO, ENSG00000289500, MAGEF1, LOC107986163, VPS8, EHHADH, MIR5588, MAP3K13, TMEM41A,
TMEM41A-DT, SENP2, IGF2BP2, TRA2B, ETV5, DNAJB11, TBCCD1, HRG, ENSG00000197099, KNG1, RFC4, ENSG00000289971, ST6GAL1, LPP, LPP-AS2, IL1RAP, OPA1, EEF1A1P23, LINC02026, LOC102724877, ENSG00000289385, HES1, CPN2, ATP13A3, ENSG00000233058,
TMEM44, ENSG00000229334, FAM43A, XXYLT1, ACAP2, PPP1R2, AC069213.1, ENSG00000260261, ENSG00000290762, SDHAP1, TFRC, DYNLT2B, TM4SF19-AS1, ENSG00000272741, UBXN7, UBXN7-AS1, RNF168, PIGX, CEP19, PAK2, NCBP2-AS1, NCBP2, NCBP2AS2, DLG1, DLG1-AS1,
AC128709.1, LOC105374308, AC128709.3, RUBCN, LRCH3, DRC9, RPL35A, LMLN, PIGG, ZNF721, ATP5ME, MYL5, TMEM175, GAK, IDUA, SLC26A1, FGFRL1, MAEA, UVSSA, SLBP, LETM1, NSD2, NELFA, NICOL1, POLN,
HAUS3, ENSG00000290263, MXD4, RNF4, FAM193A, TNIP2, SH3BP2, ADD1, NOP14, GRK4, HTT, HTT-AS, LRPAP1, ADRA2C, FAM86EP, ENSG00000253917, STX18, STX18-AS1, MSX1, EVC, EVC2, WFS1, MAN2B2, MRFAP1, MRFAP1L2,
LINC02482, S100P, ENSG00000279859, MRFAP1L1, BLOC1S4, TBC1D14, AC097382.3, GRPEL1, ENSG00000245468, ABLIM2, ENSG00000290015, SH3TC1, ACOX3, TRMT44, GPR78, ENSG00000284636, FAM86KP, SLC2A9-AS1, RAB28, BOD1L1, MIR5091, CPEB2, CPEB2-DT, CC2D2A, QDPR,
CLRN2, LAP3, MED28, MED28-DT, LCORL, PACRGL, ADGRA3, PPARGC1A, DHX15, PI4K2B, SEPSECS, ENSG00000281501, ZCCHC4, ANAPC4, SMIM20, RBPJ, STIM2, STIM2-AS1, RELL1, KLF3, ENSG00000231160, FAM114A1, MIR574, WDR19, ENSG00000249207,
RFC1, KLB, LIAS, RPL9, UGDH, UGDH-AS1, SMIM14, SMIM14-DT, UBE2K, PDS5A, N4BP2, ENSG00000205794, RBM47, APBB2, GUF1, GNPDA2, COMMD8, LOC107986277, NFXL1, SLAIN2, FRYL, OCIAD1, SNORA26, DANCR, LOC107986281,
MIR4449, SCFD2, FIP1L1, ENSG00000282278, SRD5A3, ENSG00000288695, TMEM165, SRD5A3-AS1, CLOCK, ENSG00000272969, EXOC1, CEP135, EXOC1-AS1, CRACD, AASDH, ENSG00000269921, PAICS, PPAT, SRP72, ENSG00000289393, POLR2B, NOA1, LOC105377261, CENPC, YTHDC1,
UGT2B10, UGT2B7, UTP3, RUFY3, GRSF1, MOB1B, MOB1B-AS1, DCK, COX18, ANKRD17, ANKRD17-DT, MTHFD2L, AC093677.2, RCHY1, THAP6, G3BP2, USO1, NAAA, SDAD1, SCARB2, FAM47E, FAM47E-STBD1, STBD1, ENSG00000289515, SEPTIN11,
ENSG00000289586, CCNI, ENSG00000289496, CCNG2, CXCL13, CNOT6L, ENSG00000289379, MRPL1, ENSG00000284516, ENOPH1, HNRNPDL, SEC31A, THAP9, THAP9-AS1, LIN54, PLAC8, COQ2, CDS1, WDFY3, WDFY3-AS2, NUDT9, PPM1K, PPM1K-DT, HERC6, PYURF,
PIGY, PIGY-DT, HERC3, FAM13A, TIGD2, SMARCAD1, SMARCAD1-DT, PDLIM5, RAP1GDS1, ENSG00000214559, ENSG00000289532, EIF4E, AC019131.1, METAP1, ADH5, LOC100507053, MTTP, TRMT10A, LAMTOR3, H2AZ1, ENSG00000245322, SLC39A8, ENSG00000248161, NFKB1, AF213884.3,
UBE2D3, ENSG00000246560, CISD2, SLC9B1, SLC9B2, CENPE, ENSG00000248740, PPA2, GSTCD, INTS12, TBCK, AIMP1, PAPSS1, HADH, CYP2U1-AS1, ETNPPL, SEC24B, SEC24B-AS1, PLA2G12A, ELOVL6, LINC02945, AP1AR, ENSG00000260526, TIFA, ZGRF1,
LARP7, ANK2-AS1, ANK2, CAMK2D, SNHG8, SNORA24, ENSG00000291201, SEC24D, USP53, ENSG00000178636, ARLN, GTF2IP12, ENSG00000291203, MAD2L1, ENSG00000250938, ANXA5, EXOSC9, CCNA2, BBS7, BBS7-DT, BBS12, ENSG00000224786, AFG2A, NUDT6, SPRY1,
ENSG00000251526, LINC01091, FAT4, HSPA4L, PLK4, MFSD8, ABHD18, PGRMC2, LOC101927259, SCLT1, C4orf33, SLC7A11, NOCT, ELF2, ENSG00000288785, NDUFC1, NAA15, RAB33B, RAB33B-AS1, MAML3, CLGN, TBC1D9, ENSG00000273472, NOAZFP, USP38

Transcription factor: MLX (MAX dimerization protein MLX)
